OTUD3
Homo sapiens, miEAA, NPInter mature

microRNAs (55):
- hsa-miR-363-3p
- hsa-miR-3163
- hsa-miR-519a-3p
- hsa-miR-1301-3p
- hsa-miR-200a-3p
- hsa-miR-4458
- hsa-miR-522-3p
- hsa-miR-2052
- hsa-miR-624-3p
- hsa-miR-92a-1-5p
- hsa-miR-25-3p
- hsa-miR-367-3p
- hsa-miR-3136-5p
- hsa-miR-20b-3p
- hsa-miR-106b-3p
- hsa-miR-106a-3p
- hsa-miR-494-3p
- hsa-miR-98-5p
- hsa-miR-300
- hsa-miR-5590-3p
- hsa-miR-519c-3p
- hsa-miR-2115-3p
- hsa-miR-101-3p
- hsa-miR-9-3p
- hsa-miR-92b-3p
- hsa-miR-136-3p
- hsa-miR-888-3p
- hsa-miR-4277
- hsa-miR-376a-3p
- hsa-miR-1323
- hsa-miR-526b-3p
- hsa-miR-606
- hsa-miR-548o-3p
- hsa-miR-224-3p
- hsa-miR-3125
- hsa-miR-20a-3p
- hsa-miR-142-3p
- hsa-miR-141-3p
- hsa-miR-570-3p
- hsa-miR-17-3p
- hsa-miR-3194-5p
- hsa-miR-577
- hsa-miR-376b-3p
- hsa-miR-93-3p
- hsa-miR-4257
- hsa-miR-381-3p
- hsa-miR-32-3p
- hsa-miR-519d-3p
- hsa-miR-4500
- hsa-miR-1179
- hsa-miR-144-3p
- hsa-miR-425-3p
- hsa-miR-708-3p
- hsa-miR-660-5p
- hsa-miR-218-2-3p
